Organism: Caenorhabditis elegans
Source: Alliance of Genome Resources curated wild-type expression

Genes expressed here (8):
- pezo-1 (Piezo-type mechanosensitive ion channel component 1): (Nematoda Life Stage, in situ reporter) PMID:35100363
- igdb-2 (Ig-like and fibronectin type-III domain-containing protein 2): (Nematoda Life Stage, in situ reporter) PMID:28803967
- tba-9 (Tubulin alpha chain): (Nematoda Life Stage, in situ reporter) PMID:20421600
- snf-12 (Sodium-dependent transporter snf-12): (Nematoda Life Stage, in situ reporter) PMID:21575913
- adt-2 (A disintegrin and metalloproteinase with thrombospondin motifs adt-2;Peptidase M12B domain-containing protein): (Nematoda Life Stage, in situ reporter) PMID:21256840
- aakg-4 (CBS domain-containing protein): (Nematoda Life Stage, in situ reporter) PMID:24516399
- tbb-4 (Tubulin beta-4 chain): (Nematoda Life Stage, in situ reporter) PMID:20421600
- aak-2 (5'-AMP-activated protein kinase catalytic subunit alpha-2): (Nematoda Life Stage, in situ reporter) PMID:24516399

Further genes annotated to more specific terms (35):
abt-4, alr-1, ant-1.4, daf-6, dpy-31, egl-19, enol-1, F44A2.3, gon-14, grd-15, grl-10, grl-12, grl-17, grl-2, grl-6, hlh-29, itr-1, lite-1, mab-31, mask-1, mir-235, nas-37, pqbp-1.1, rhr-1, rig-1,
srab-8, srh-270, srp-2, srsx-30, sru-19, unc-33, unc-53, wrt-6, ZK792.4, ztf-16

Structure: amphid socket cell
epithelial support cell of the amphid sensilla.
Identifier: WBbt:0008379
Parent terms: is a socket cell
Child terms with annotated genes: AMsoR (35); AMsoL (35)
